Organism: Homo sapiens
Source: DisGeNET, all sources
Class: Anatomical Abnormality

Score below 0.1, mostly text-mined (8):
- CRP (C-reactive protein)
- GH1 (growth hormone 1)
- HSPA1A (heat shock protein family A (Hsp70) member 1A)
- HSPA1B (heat shock protein family A (Hsp70) member 1B)
- HSPA2 (heat shock protein family A (Hsp70) member 2)
- IL10 (interleukin 10)
- SST (somatostatin)
- BTBD8 (BTB domain containing 8)

Disease: Enterocutaneous Fistula
UMLS: C0341318
